Organism: Homo sapiens
Source: Harmonizome dataset DisGeNET Gene-Disease Associations
Set type: disease
Association: gene-disease associations curated from genetic association studies
Measurement: genetic association by data aggregation from genome-wide association and other genetic association studies

Genes (13):
- ABCC6 (ATP binding cassette subfamily C member 6)
- AKT1 (AKT serine/threonine kinase 1)
- CDAN1 (codanin 1)
- ENPP1 (ectonucleotide pyrophosphatase/phosphodiesterase 1)
- GALNT3 (polypeptide N-acetylgalactosaminyltransferase 3)
- GGCX (gamma-glutamyl carboxylase)
- PIK3CA (phosphatidylinositol-4,5-bisphosphate 3-kinase catalytic subunit alpha)
- PLXNA2 (plexin A2)
- PTEN (phosphatase and tensin homolog)
- TNFRSF11B (TNF receptor superfamily member 11b)
- VEGFA (vascular endothelial growth factor A)
- XYLT1 (xylosyltransferase 1)
- XYLT2 (xylosyltransferase 2)

Set: Angioid Streaks
OMIM mapping confirmed by DO. [SN]. (Human Disease Ontology, DOID_13401)
Link: https://www.disgenet.org/browser/0/1/0/C0002982
